Transcription factor: RFX3 (regulatory factor X3)
Species: Homo sapiens
Database: ChEA3 tissue library, liver
Content: genes co-expressed with the factor in samples of this tissue

Co-expressed genes (300):
MBD5, SENP7, CEP135, TET2, QTMAN, ZNF85, LCA5, SENP5, ATP8A1, PELI2, ZBTB34, SHOC2, TMSB15A, VPS8, CEP44, AC000367.1, USP33, JAK2, MOB1A, ARB2A, TRIM13, STXBP3, SSBP2, RP13-93L13.2, SCLT1,
ZNF876P, HDAC9, LCOR, HTN3, STAU2, ARL15, RFTN2, P2RX1, PCNP, BARD1, MTRNR2L5, UIMC1, CCDC171, ACER2, ZNF81, CFAP161, CLHC1, KIDINS220, CA13, PHIP, TARS3, MCTP1, KIFAP3, TSPAN2, CEP162,
TMEM67, ZNF484, ARHGEF9, ZNF430, ZNF43, KLHL6, SLC8A3, BNIP3L, FOXP1, HACD4, PAN3, MLLT3, TEX9, PTGES3L, PINLYP, IMPG2, ITGB3, GCNA, PRKAR2B, KIF2A, ZNF280C, CGGBP1, MADD, LEPROT, ZNF626,
MBNL1, UBXN7, ZNF235, SUSD1, EIF4E, POC1B, RAB33A, PDCD6IPP2, ERC2, RP3-499B10.3, GPR55, APLF, PCMTD1, DIMT1, ZNF708, ZNF121, RP11-756P10.3, LNPEP, NAP1L1, C11orf58, GRM6, AFAP1L2, RP11-349N19.2, CARD8, CDKAL1,
LOXL3, PHACTR2, CPNE4, SP4, MTF2, SMAD2, CHD9, SEPTIN7, MAML3, LANCL3, ASS1P1, MEF2C, PHTF2, MARCKSL1P2, EFCAB13, STX7, ZNF184, PRR29, GLA, TDRD12, KBTBD2, ATAD2B, NAPG, DNAH12, DNM1P46,
MSANTD3-TMEFF1, RSPH14, FKBP1C, DNAAF11, SANBR, ZNF681, NPAT, KCNRG, RIT1, BLOC1S5, CCDC18, AP1S2, PGM2L1, ARHGAP6, PLD5, TBL1XR1, NXT2, DR1, FLI1, ARID2, ACSBG1, MBTD1, CD226, SKAP2, MTURN,
NIPSNAP3B, PDE4D, PTPN12, LIMS1, MAPK10, DNAH7, ZDHHC21, PPP1R12A, AC097711.1, BRWD3, MTRNR2L1, RAB31, ITGA2B, CEP41, ARHGAP18, KCNMB1, PDS5B, PTBP2, ZNF678, PPP6C, GABRA1, PHKB, MATR3, DNM3, TRBV5-4,
GUCY1B1, HNRNPA1P40, ZMYM5, MPL, RP11-484L7.1, MAP4K5, ADAM29, CELF2, ARL6IP6, FER, H2BC21, RP11-1217F2.9, DDX11L2, MOB1B, RGS6, NEDD1, SMNDC1, SPAST, TAGLN2P1, PRKACB, ME2, KIAA1586, ARMC3, ANKRD36C, ABI1,
LRRCC1, CAPZA2, BRWD1, CNTD1, PF4V1, ZEB2, SECISBP2, HIPK3, LY6G6F, MAX, HPSE, ARMC8, SLA2, SV2C, PTGS1, RP11-179A10.2, TIA1, RSBN1, ARPP19, TRAPPC2, RNF6, RP3-370M22.8, H1-6, PLEKHA8P1, CEP128,
BNIP2, GUCY1A1, MPIG6B, RBM18, RP11-628J14.1, CCL5, SYCP1, RNF38, PIK3CG, ZNF185, DDX18P1, TTC33, KLHL28, ERV3-1, FIRRM, GP6, CTC-359D24.3, RP11-169L17.3, AP000705.8, TREML1, ZNF721, SCGB1C2, PPP1CB, RABGAP1L, RAB12,
CLK3P2, ITM2A, SLFN14, CMTM5, RP11-142C4.5, MTPN, OPRD1, SLMAP, GRAP2, JAM3, C12orf76, RO60, ELF1, SH3BGRL, FAM30C, GPD2, INKA1, NEK1, CATSPER1, ZNF365, SLC18A2, SEC14L5, RNF24, ZNF14, C18orf54,
CFAP107, TRBV7-5, KCTD20, F13A1, TMC1, PIP4K2A, RCOR3, GP5, DAMA-236L13.19, SNAP23, CEP68, TRBV7-3, LRP12, ARMCX6, SELP, ANKRD28, ACTR10, ZNF714, STON1, MEIS1, RP11-550F7.1, ALOX12, DCP2, TRAF6, NMNAT3
